Organism: Homo sapiens
Source: Harmonizome

CHPT1, LPCAT2, PLA2G4A, PLA2G5 (platelet activating factor biosynthetic process; The chemical reactions and pathways resulting in the formation of platelet activating factor, 1-O-alkyl-2-acetyl-sn-glycerol 3-phosphocholine, where alkyl = hexadecyl or octadecyl. Platelet activating factor is an inflammatory mediator released from a variety of cells in response to various stimuli. (Gene Ontology, GO_0006663))
INTS1 (u2 snrna 3'-end processing; Any process involved in forming the mature 3' end of a U2 snRNA molecule. (Gene Ontology, GO_0034474))
CMPK2, DTYMK (dtdp metabolic process; The chemical reactions and pathways involving dTDP, deoxyribosylthymine diphosphate. (Gene Ontology, GO_0046072))
ALG6, ALG8 (cellular oligosaccharide metabolic process; The chemical reactions and pathways involving oligosaccharides, molecules with between two and (about) 20 monosaccharide residues connected by glycosidic linkages, as carried out by individual cells. (Gene Ontology, GO_0051691))
CACNA1H, CYP11B1, CYP11B2 (aldosterone metabolic process; The chemical reactions and pathways involving aldosterone, a corticosteroid hormone that is produced by the zona glomerulosa of the adrenal cortex and regulates salt (sodium and potassium) and water balance. (Gene Ontology, GO_0032341))
ASTL, TPST2, ZP2 (prevention of polyspermy; The negative regulation of fertilization process that takes place as part of egg activation, ensuring that only a single sperm fertilizes the egg. (Gene Ontology, GO_0060468))
RAF1 (death-inducing signaling complex assembly; A process of protein complex assembly in which the arrangement and bonding together of the set of components that form the protein complex is mediated by a death domain (DD) interaction, as part of the extrinsic apoptotic signaling pathway. (Gene Ontology, GO_0071550))
LRP6, NRG3, TBX2, TBX3 (mammary placode formation; The developmental process in which the mammary placode forms. The mammary placode is a transient lens shaped structure that will give rise to the mammary bud proper. (Gene Ontology, GO_0060596))
LHX1, PAX2, PKD1, PKD2, WNT11 (mesonephric duct development; The process whose specific outcome is the progression of a mesonephric duct over time, from its initial formation to a mature structure. A mesonephric duct is a tube drains the mesonephros. (Gene Ontology, GO_0072177))
NCBP2, PHAX (snrna export from nucleus; The directed movement of snRNA from the nucleus to the cytoplasm. (Gene Ontology, GO_0006408))
ELAC2, MTO1, PNPT1, SUPV3L1, TRMT10C, TRMT61B (mitochondrial rna processing; The conversion of a primary RNA molecule transcribed from a mitochondrial genome into one or more mature RNA molecules; occurs in the mitochondrion. (Gene Ontology, GO_0000963))
FN3K (fructosamine metabolic process; The chemical reactions and pathways involving fructosamine, a fructose molecule containing an amino group in place of a hydroxyl group. (Gene Ontology, GO_0030389))
ADIPOQ, AGTR2, EGR1, PAX2, RET, WT1 (regulation of metanephric glomerulus development; Any process that modulates the rate, frequency or extent of metanephric glomerulus development, the progression of the metanephric glomerulus over time from its initial formation until its mature state. The metanephric glomerulus is a capillary tuft surrounded by Bowman's capsule in nephrons of the vertebrate kidney, or metanephros. (Gene Ontology, GO_0072298))
AHI1 (kupffer's vesicle development; The progression of the Kupffer's vesicle over time from its initial formation until its mature state. The Kupffer's vesicle is a small but distinctive epithelial sac containing fluid, located midventrally posterior to the yolk cell or its extension, and transiently present during most of the segmentation period. (Gene Ontology, GO_0070121))
GATA2, GLI3 (semicircular canal development; The progression of the semicircular canal from its initial formation to the mature structure. (Gene Ontology, GO_0060872))
BMPR1A, MESP1, TEAD2, YAP1 (lateral mesoderm development; The process whose specific outcome is the progression of the lateral mesoderm over time, from its formation to the mature structure. (Gene Ontology, GO_0048368))
NR4A2, POU4F1 (habenula development; The progression of the habenula over time from its initial formation until its mature state. The habenula is the group of nuclei that makes up the stalk of the pineal gland. (Gene Ontology, GO_0021986))
ACTN4, DLG5, DSP, MARVELD3, MPP7, SCRIB (protein localization to cell junction; A process in which a protein is transported to, or maintained in, a location within a cell junction. (Gene Ontology, GO_1902414))
CYP2F1 (naphthalene-containing compound metabolic process; The chemical reactions and pathways involving naphthalene-containing compounds. (Gene Ontology, GO_0090420))
PITX2 (subthalamic nucleus development; The progression of the subthalamic nucleus over time from its initial formation until its mature state. The subthalamic nucleus is the lens-shaped nucleus located in the ventral part of the subthalamus on the inner aspect of the internal capsule that is concerned with the integration of somatic motor function. (Gene Ontology, GO_0021763))
FGF10, KLHL10, SYCP2 (male anatomical structure morphogenesis; The processes by which anatomical structures that are only present in the male organism are generated and organized. (Gene Ontology, GO_0090598))
GAA (maltose metabolic process; The chemical reactions and pathways involving the disaccharide maltose (4-O-alpha-D-glucopyranosyl-D-glucopyranose), an intermediate in the catabolism of glycogen and starch. (Gene Ontology, GO_0000023))
ALOX12 (lipoxin b4 metabolic process; The chemical reactions and pathways involving lipoxin B4. Lipoxin B4 is a C20 hydroxy fatty acid having (5S)-, (14R)- and (15S)-hydroxy groups as well as (6E)- (8Z)-, (10E)- and (12E)-double bonds. (Gene Ontology, GO_2001304))
FAH, GSTZ1, HGD, HPD, TAT (tyrosine catabolic process; The chemical reactions and pathways resulting in the breakdown of tyrosine, an aromatic amino acid, 2-amino-3-(4-hydroxyphenyl)propanoic acid. (Gene Ontology, GO_0006572))
MEOX1, PAX1, SCX, SFRP2 (sclerotome development; The progression of the sclerotome over time, from its initial formation to the mature structure. The sclerotome is the portion of the somite that will give rise to a vertebra. (Gene Ontology, GO_0061056))
CYP27A1, CYP27B1, CYP2R1, CYP3A4 (cellular alcohol metabolic process; The chemical reactions and pathways involving alcohols, any of a class of compounds containing one or more hydroxyl groups attached to a saturated carbon atom, as carried out by individual cells. (Gene Ontology, GO_0044107))
FOXD1, ITGA3, SIX2, TFAP2A, TFAP2B (nephron development; The process whose specific outcome is the progression of the nephron over time, from its formation to the mature structure. A nephron is the functional unit of the kidney. (Gene Ontology, GO_0072006))
NUDT16 (ditp metabolic process; The chemical reactions and pathways involving dITP (deoxyinosine triphosphate (2'-deoxyinosine 5'-triphosphate). dITP is a deoxyinosine phosphate compound having a triphosphate group at the 5'-position. (Gene Ontology, GO_0035862))
CTNNB1, LHX1, WNT7A (oviduct development; The reproductive developmental process whose specific outcome is the progression of an oviduct over time, from its formation to the mature structure. An oviduct is a tube through which an ova passes from the ovary to the uterus, or from the ovary to the outside of the organism. (Gene Ontology, GO_0060066))
GJA5 (septum primum development; The progression of the septum primum over time, from its formation to the mature structure. (Gene Ontology, GO_0003284))

Collection: GO Biological Process Annotations 2015
